Organism: Homo sapiens
Source: miEAA, miRBase Seed family mature

microRNAs (1):
- hsa-miR-466

microRNA set: UACACAU
